# positive regulation of mismatch repair

Organism: Canis lupus familiaris
Source: Gene Ontology annotations
Aspect: biological process
Evidence codes: IEA electronic annotation

Any process that activates or increases the frequency, rate or extent of mismatch repair.

Genes annotated directly (3):
- PRKCG (protein kinase C gamma): involved in, IEA
- HMGB1 (high mobility group box 1): involved in, IEA
- HDAC10 (histone deacetylase 10): involved in, IEA

Identifier: GO:0032425
Synonyms: up regulation of mismatch repair; up-regulation of mismatch repair; upregulation of mismatch repair
Parent terms: is a regulation of mismatch repair; is a positive regulation of DNA repair
Regulates: positively regulates mismatch repair
